Organism: Homo sapiens
Source: Enrichr library PFOCR Pathways 2023
Set type: genes read from a pathway figure of a published paper
Resource: https://pfocr.wikipathways.org/

Genes (9):
- ATM (ATM serine/threonine kinase)
- AURKA (aurora kinase A)
- BORA (BORA aurora kinase A activator)
- BRCA1 (BRCA1 DNA repair associated)
- CDC26 (cell division cycle 26)
- CDK7 (cyclin dependent kinase 7)
- CKS2 (CDC28 protein kinase regulatory subunit 2)
- MDM4 (MDM4 regulator of p53)
- RPRM (reprimo, TP53 dependent G2 arrest mediator homolog)

Set: PMC4599573 F2
Study: PMC4599573
